Organism: Homo sapiens
Source: Harmonizome dataset PFOCR Pathway Figure Associations 2024
Set type: pathway
Association: protein-pathway associations extracted from figures in published literature
Measurement: association by literature curation

Genes (12):
CD19, CXCL12, CXCR4, PLCG2, RHEB, TSC2, PDK1, LYN, PTEN, SYK, TSC1, BCR

Gene set: PMC10926848__F4
BCR signaling pathway and BCR-associated CXCR4 signaling in CLL (Pathway Figure Optical Character Recognition, )
Study: PMC10926848
Link: https://pfocr.wikipathways.org/figures/PMC10926848__F4.html
